Organism: Drosophila melanogaster
Source: FlyEnrichr library GO Biological Process GeneRIF Predicted zscore
Set type: genes predicted for the term from their co-expression with genes already linked to it

Genes (38):
- AGO1 (Argonaute-1)
- armi (armitage)
- bowl (brother of odd with entrails limited)
- chn (charlatan)
- cic (capicua)
- cno (canoe)
- CtBP (C-terminal Binding Protein)
- DCP2 (Decapping protein 2)
- dlg1 (discs large 1)
- dlp (dally-like)
- drm (drumstick)
- Duox (Dual oxidase)
- emc (extra macrochaetae)
- Eph (Eph receptor tyrosine kinase)
- erm (earmuff)
- g (garnet)
- glo (glorund)
- inaE (inactivation no afterpotential E)
- kel (kelch)
- Lis-1 (Lissencephaly-1)
- Mad (Mothers against dpp)
- mirr (mirror)
- pain (painless)
- pk (prickle)
- PlexA (Plexin A)
- PlexB (Plexin B)
- Psi (P-element somatic inhibitor)
- RanBPM (Ran-binding protein M)
- rgn (regeneration)
- RhoGAPp190 (Rho GTPase activating protein p190)
- sano (serrano)
- SoYb (Sister of Yb)
- spn-E (spindle E)
- Sxl (Sex lethal)
- Ten-a (Tenascin accessory)
- ths (thisbe)
- Tnks (tankyrase)
- Wnt4 (Wnt oncogene analog 4)

Gene list: female gonad morphogenesis (GO:0061040)
